Relations of Homo sapiens OARD1 in curated interaction databases, through Pathway Commons

OARD1 interacts with APP (BioGRID) [PMID 21832049]; ARHGDIB (BioGRID) [PMID 35831314]; EEF1D (BioGRID) [PMID 22863883]; MYH9 (IntAct/BioGRID) [PMID 26496610]; OXSR1 (BioGRID) [PMID 26344197]; PARP1 (IntAct) [PMID 23481255]; PARP10 (IntAct) [PMID 23481255]; PFN1 (BioGRID) [PMID 33596420]; PICK1 (IntAct/BioGRID) [PMID 32296183]; PSMD10 (BioGRID) [PMID 22863883]; RAPGEF3 (BioGRID) [PMID 32296183]; RIGI (BioGRID) [PMID 32513696]; TIMM13 (IntAct/BioGRID) [PMID 26496610]; TNKS (IntAct/BioGRID) [PMID 32296183]; YWHAH (IntAct/BioGRID) [PMID 26496610]; ZC3H7B (BioGRID) [PMID 35831314]; ZRANB1 (BioGRID) [PMID 35944360].